ARGININOSUCCINIC ACID
Homo sapiens, DSigDB

Evidence: text mining of abstracts

Genes named with it (2):
- ADSL (adenylosuccinate lyase): PMID 22531684, 20937351, 21963434, 24694754, 22241104, 21329179
- ASS1 (argininosuccinate synthase 1): PMID 22134507, 22764101, 21524625, 21972289, 21955999, 23979920
